Gene set: iron-sulfur cluster binding
Species: Homo sapiens
Database: Harmonizome dataset GO Molecular Function Annotations 2025
Description: Interacting selectively and non-covalently with an iron-sulfur cluster, a combination of iron and sulfur atoms. (Gene Ontology, GO_0051536)
Link: http://amigo.geneontology.org/amigo/term/GO:0051536
Set type: molecular function
Association: gene-molecular function associations from curated gene annotations
Measurement: association by literature curation

Genes (32):
- ACO1 (aconitase 1)
- ACO2 (aconitase 2)
- AOX1 (aldehyde oxidase 1)
- BOLA2B (bolA family member 2B)
- CIAPIN1 (cytokine induced apoptosis inhibitor 1)
- CISD1 (CDGSH iron sulfur domain 1)
- CISD2 (CDGSH iron sulfur domain 2)
- CISD3 (CDGSH iron sulfur domain 3)
- DPH1 (diphthamide biosynthesis 1)
- DPH2 (diphthamide biosynthesis 2)
- ETFDH (electron transfer flavoprotein dehydrogenase)
- EXO5 (exonuclease 5)
- FDX1 (ferredoxin 1)
- FXN (frataxin)
- IREB2 (iron responsive element binding protein 2)
- ISCA1 (iron-sulfur cluster assembly 1)
- ISCA2 (iron-sulfur cluster assembly 2)
- ISCU (iron-sulfur cluster assembly enzyme)
- METTL17 (methyltransferase like 17)
- MOCS1 (molybdenum cofactor synthesis 1)
- NFU1 (NFU1 iron-sulfur cluster scaffold)
- NUBP2 (NUBP iron-sulfur cluster assembly factor 2, cytosolic)
- NUBPL (NUBP iron-sulfur cluster assembly factor, mitochondrial)
- POLR3F (RNA polymerase III subunit F)
- PRIM2 (DNA primase subunit 2)
- RFESD (Rieske Fe-S domain containing)
- RPS3 (ribosomal protein S3)
- RSAD1 (radical S-adenosyl methionine domain containing 1)
- RSAD2 (radical S-adenosyl methionine domain containing 2)
- SDHB (succinate dehydrogenase complex iron sulfur subunit B)
- SLC25A39 (solute carrier family 25 member 39)
- XDH (xanthine dehydrogenase)
